Organism: Xenopus tropicalis
Source: Gene Ontology annotations
Aspect: molecular function
Evidence codes: IBA biological aspect of ancestor; IEA electronic annotation

Genes annotated directly (1):
- cdo1: enables, IEA; IBA

GO term: cysteine dioxygenase activity
Catalysis of the reaction: L-cysteine + O2 = 3-sulfino-L-alanine + H+.
Identifier: GO:0017172
Parent terms: is a oxidoreductase activity, acting on single donors with incorporation of molecular oxygen, incorporation of two atoms of oxygen
